HNRNPA3 (Homo sapiens): relations recorded in MSigDB transcription factor motif sets

HNRNPA3 has its expression controlled by CUX1; E2F1; HLF; MAX; MAZ; MYB; MYC; SPI1; SREBF1.